# METTL9

Organism: Homo sapiens
Source: Enrichr library BioPlex 2017
Set type: proteins that physically interact with the named protein or belong to its complex
Resource: http://bioplex.hms.harvard.edu/

Genes (11):
LYPD6, SLC39A5, ARMC6, DPEP2, GCNT2, ADAM32, ST3GAL1, SLC39A4, CHRNA9, CLEC2D, SPRING1
